Organism: Mus musculus
Source: Gene Ontology annotations
Aspect: biological process
Evidence codes: IBA biological aspect of ancestor; IDA direct assay; IEA electronic annotation; IMP mutant phenotype; ISO sequence orthology

Genes annotated directly (6):
- Arsb (arylsulfatase B): involved in, ISO PMID:18285341
- Galns (galactosamine (N-acetyl)-6-sulfatase): involved in, IEA; ISO PMID:18285341
- Gusb (glucuronidase, beta): involved in, IMP PMID:23897660; IBA
- Hexb (hexosaminidase B): involved in, IMP PMID:22451654
- Hyal1 (hyaluronoglucosaminidase 1): involved in, IMP PMID:22451654
- Hyal4 (hyaluronoglucosaminidase 4): acts upstream of or within, IDA PMID:23086929 | involved in, IEA; ISO PMID:19889881

GO term: chondroitin sulfate proteoglycan catabolic process
The chemical reactions and pathways resulting in the breakdown of chondroitin sulfate proteoglycans, which consist of a core protein linked to a chondroitin sulfate glycosaminoglycan. The chondroitin sulfate chain is composed of the repeating disaccharide unit beta-(1,4)-D-glucuronic acid-beta-(1,3)-N-acetyl-D-galactosamine, the latter of which can be O-sulfated.
Identifier: GO:0030207
Synonyms: chondroitin sulfate breakdown; chondroitin sulfate catabolism; chondroitin sulfate degradation; chondroitin sulphate catabolic process; chondroitin sulphate catabolism
Parent terms: is a proteoglycan catabolic process; is a chondroitin sulfate proteoglycan metabolic process
